Marfan Syndrome, Type I
Homo sapiens, DisGeNET, all sources

UMLS: C4721845
Class: Disease or Syndrome

Score 0.3 or more (9):
- FBN1 (fibrillin 1)
- TGFBR2 (transforming growth factor beta receptor 2)
- CAT (catalase)
- LAMC1 (laminin subunit gamma 1)
- MMP2 (matrix metallopeptidase 2)
- MMP9 (matrix metallopeptidase 9)
- NOS2 (nitric oxide synthase 2)
- SOD1 (superoxide dismutase 1)
- SOD2 (superoxide dismutase 2)

Score below 0.1, mostly text-mined (2):
- TGFBR1 (transforming growth factor beta receptor 1)
- SGSM3 (small G protein signaling modulator 3)
